chemical compound accumulation: increased (manganese cation)
Saccharomyces cerevisiae S288C, Saccharomyces Genome Database phenotype annotations

Parent terms: is a chemical compound accumulation: increased

Genes whose perturbation gives this phenotype (33):
- HUR1 (Hur1p): null, systematic mutation set PMID:23151179
- OPI8 (Dubious open reading frame; unlikely to encode a functional protein, based on available experimental and comparative sequence data; partially overlaps verified gene DID2/YKR035W-A): null, systematic mutation set PMID:23151179
- PEP1 (type I sorting receptor): null, systematic mutation set PMID:23151179
- MIP6 (Mip6p): null, systematic mutation set PMID:23151179
- NPL3 (mRNA-binding protein NPL3): null, systematic mutation set PMID:23151179
- YNR005C: null, systematic mutation set PMID:23151179
- MVB12 (ubiquitin-binding ESCRT-I subunit protein MVB12): null, systematic mutation set PMID:23151179
- YBL083C: null, systematic mutation set PMID:23151179
- UBA4 (Uba4p): null, systematic mutation set PMID:23151179
- VPS27 (ESCRT-0 subunit protein VPS27): null, systematic mutation set PMID:23151179
- IRC10 (Irc10p): null, systematic mutation set PMID:23151179
- MET5 (sulfite reductase (NADPH) subunit beta): null, systematic mutation set PMID:23151179
- YIL028W: null, systematic mutation set PMID:23151179
- MAP1 (methionine aminopeptidase MAP1): null, systematic mutation set PMID:23151179
- MON1 (guanine nucleotide exchange factor MON1): null, systematic mutation set PMID:23151179
- PMR1 (Ca(2+)/Mn(2+)-transporting P-type ATPase PMR1): null, systematic mutation set PMID:23151179; null, classical genetics, 20-fold increase in total cellular Mn2+ content PMID:29632074
- SMF3 (putative divalent metal ion transporter SMF3): null, systematic mutation set PMID:23151179
- GEF1 (Gef1p): null, systematic mutation set PMID:23151179
- TPD3 (protein phosphatase 2A structural subunit TPD3): null, systematic mutation set PMID:23151179
- ATX2 (Mn(2+) transporter ATX2): overexpression, classical genetics PMID:8887660
- APS2 (Aps2p): null, systematic mutation set PMID:23151179
- GDT1 (putative ribosome biosynthesis protein GDT1): null, classical genetics, 3-fold increase in total cellular Mn2+ content PMID:29632074
- DID2 (Did2p): null, systematic mutation set PMID:23151179
- PEP12 (SNAP receptor PEP12): null, systematic mutation set PMID:23151179
- NEM1 (Nem1-Spo7 phosphatase catalytic subunit NEM1): null, systematic mutation set PMID:23151179
- MRPL35 (mitochondrial 54S ribosomal protein mL38 MRPL35): null, systematic mutation set PMID:23151179
- SEC66 (Sec63 complex subunit SEC66): null, systematic mutation set PMID:23151179
- LPP1 (phosphatidate phosphatase LPP1): null, systematic mutation set PMID:23151179
- MDM32 (Mdm32p): null, systematic mutation set PMID:23151179
- VPS16 (tethering complex subunit VPS16): null, systematic mutation set PMID:23151179
- BSD2 (Bsd2p): null, systematic mutation set PMID:23151179
- SWA2 (auxilin-like protein SWA2): null, systematic mutation set PMID:23151179
- NNF2 (Nnf2p): null, systematic mutation set PMID:23151179
